Disease: Posterior Fossa Hemorrhage
Species: Homo sapiens
Database: DisGeNET, curated associations
UMLS: C0751893
Class: Pathologic Function

Associated genes (5):
- F7 (coagulation factor VII): score 0.30; CTD; 5 papers
- PLAT (plasminogen activator, tissue type): score 0.30; CTD; 14 papers
- PLAU (plasminogen activator, urokinase): score 0.30; CTD; 4 papers
- SLC23A1 (solute carrier family 23 member 1): score 0.30; CTD; 1 papers
- UBIAD1 (UbiA prenyltransferase domain containing 1): score 0.30; CTD; 1 papers
